Cell type: EMT cancer stem cell, Breast, Triple-negative breast cancer
Species: Homo sapiens
Database: CellMarker 2.0
Papers: Cellular, transcriptomic and isoform heterogeneity of breast cancer cell line revealed by full-length single-cell RNA sequencing. Computational and structural biotechnology journal 2020 (PMID 32257051)
Tissue: Breast
Condition: Triple-negative breast cancer

Marker genes (2):
- EPCAM (epithelial cell adhesion molecule): experiment (PMID 32257051)
- CD44 (CD44 molecule (IN blood group)): experiment (PMID 32257051)
